Gene list: KYSE-270
Species: Homo sapiens
Database: Harmonizome dataset COSMIC Cell Line Gene Mutation Profiles
Description: disease: carcinoma, squamous cell (Cell Line Ontology, CLO_0007131)
Set type: cell line
Association: gene-cell line associations by mutation of gene in cell line
Measurement: gene mutation by data aggregation

Genes (1217):
AADACL2, ABCA10, ABCA13, ABCA3, ABCA4, ABCA8, ABCC11, ABCC12, ABCC8, ABCE1, ABHD15, ABI3BP, ABL1, ABTB3, ACAA2, ACAD11, ACAN, ACAP1, ACD, ACSBG1, ACSM2B, ACSS2, ACTA1, ACVR2B, ADAM15,
ADAM30, ADAMTS12, ADAMTS14, ADAMTS2, ADAMTS20, ADAMTS9, ADCY2, ADCY7, ADCY9, ADD1, ADGRB1, ADGRE3, ADGRG6, ADGRV1, ADORA3, AGBL4, AGL, AGO2, AGPAT3, AGTR1, AHNAK2, AHRR, AHSA1, AIG1, AIRE,
AKAP13, AKR7L, ALG13, ANAPC1, ANGPTL2, ANK2, ANKHD1, ANKHD1-EIF4EBP3, ANKRD55, ANO2, ANO4, ANO5, ANO7, ANP32E, APCDD1, APLNR, APOBEC3F, ARFGEF1, ARG1, ARHGAP21, ARHGEF17, ARHGEF18, ARHGEF25, ARHGEF38, ARHGEF40,
ARID4B, ARMC6, ARMC9, ARPC2, ASIC3, ASXL1, ASXL3, ATAD2, ATAD3C, ATAD5, ATAT1, ATG4B, ATG5, ATN1, ATP1A2, ATP2B3, ATP4A, ATP5F1A, ATP8B3, ATR, ATRNL1, ATXN7, AXIN1, B3GALT4, B4GALT5,
BANK1, BAZ2B, BBS9, BCAT1, BCL2L10, BCL6, BCOR, BDH1, BEST3, BICRAL, BMP3, BMP5, BPTF, BRCA2, BRD8, BRI3BP, BRINP2, BSN, BSPRY, BTAF1, BTBD7, BTN1A1, BTRC, C1QB, C2CD2L,
C6, CABIN1, CACNA1A, CACNA1F, CACNA1G, CACNA1H, CAMSAP1, CAMSAP2, CAND2, CAPNS1, CARD6, CARF, CARMIL2, CAST, CATSPER1, CATSPERB, CCDC117, CCDC14, CCDC146, CCDC30, CCDC39, CCDC66, CCNYL2, CCR9, CD101,
CD163, CD2, CD274, CD34, CD8A, CD93, CD96, CDC6, CDCP2, CDH17, CDH22, CDH23, CDHR2, CDK11A, CDK11B, CDK19, CEL, CELA3A, CELF5, CENPB, CEP128, CEP192, CEP250, CEP290, CEP350,
CEP63, CEP70, CEP72, CES4A, CFAP65, CGB1, CHD4, CHD6, CHD7, CHGB, CHI3L2, CHML, CHRNA10, CHRNA2, CHUK, CIC, CKAP2L, CLCN2, CLCN6, CLCNKA, CLEC4M, CLNK, CLOCK, CLP1, CLPTM1L,
CLSTN3, CMA1, CMAHP, CMKLR1, CNDP1, CNNM1, CNOT12, CNPPD1, CNTN1, CNTN4, CNTNAP3, COCH, COL17A1, COL18A1-AS1, COL20A1, COL21A1, COL22A1, COL2A1, COL4A2, COL4A3, COL4A4, COL4A5, COL5A3, COL6A3, COL6A6,
COL8A1, COMMD2, COQ7, COQ8B, CORO7, COX10, CPA5, CPAMD8, CPD, CPNE3, CPSF1, CPSF3, CPSF7, CPTP, CR1, CRACD, CRAMP1, CRB2, CRIPAK, CRNKL1, CRX, CSDE1, CSF1, CSHL1, CSMD2,
CSMD3, CTNNA3, CTSB, CUL4B, CWF19L2, CYB5B, CYFIP2, CYP2A13, CYP4F8, DAB2, DAW1, DCDC1, DCHS2, DDI1, DDX19A, DDX3X, DDX60, DEK, DENND4B, DENND4C, DENR, DGKQ, DHRS3, DHX30, DIDO1,
DLG2, DMD, DMKN, DMTN, DNAH11, DNAH14, DNAH2, DNAH3, DNAH8, DNAH9, DNAJB1, DNAJB7, DNAJC2, DNMBP, DNMT3A, DNMT3B, DOCK10, DOCK3, DOCK5, DOCK6, DOP1A, DOP1B, DPH6, DRC10, DSCAM,
DST, DTHD1, DTNB, DUSP9, DVL1, DYNLT5, DZIP3, E2F7, E2F8, EBF2, ECE2, EDEM1, EEF1G, EGFR, EIF4G3, ELAVL4, ELL, ELOVL2, ELP2, EMC2, EML3, EPB41L4B, EPHA2, EPHA3, EPHA8,
EPHB1, EPHB6, EPS15L1, ERBB3, ERCC5, ERI2, ERMP1, ERN2, ESAM, ESRRB, EVC2, EXTL3, EYS, F13A1, F8, FAABTP, FAAH, FABP7, FADS1, FAM120A, FAM135B, FAM168A, FAM47C, FAM76A, FAT1,
FAT3, FAT4, FBN2, FBXL7, FBXO4, FBXW10, FCMR, FER, FETUB, FGA, FGF8, FGFR4, FGL1, FIG4, FILIP1L, FKBP15, FLG, FLG2, FLNC, FLOT1, FMO6P, FN1, FNDC1, FNIP2, FOCAD,
FOXN2, FREM1, FRG2C, FRMD6, G2E3, G6PC2, GAB4, GAL3ST4, GALNT1, GALNT10, GALNT9, GARRE1, GATA5, GBF1, GCN1, GDF15, GDPD4, GGCX, GGNBP2, GH1, GIMAP4, GIMAP7, GIPR, GJA10, GLB1L3,
GLI3, GLIPR1L2, GLRA2, GLRA4, GLUD2, GNA14, GNAI3, GNAS, GNE, GOLGA8EP, GOLGB1, GOLM2, GOPC, GP6, GPATCH8, GPCPD1, GPHN, GPR176, GPR22, GPRASP1, GPRIN2, GRIA1, GRIK2, GRIK4, GRIN2A,
GRIN2C, GRM4, GSE1, GSR, GTF2E1, GUCY1A1, GUCY2C, GULP1, GYS2, H2AC17, H3C11, H3C8, HAL, HAUS3, HCFC1, HDAC2, HDAC9, HEATR5B, HECW1, HELZ2, HEMGN, HEPH, HIF3A, HIGD1A, HIPK1,
HIVEP1, HLA-B, HLA-C, HLA-DMB, HLA-DQB1, HLTF, HMCN1, HMGCR, HNF4G, HNRNPDL, HOOK3, HOXA5, HPS3, HSD3B7, HSPA8, HSPA9, HSPG2, HSPH1, HTR1E, HUWE1, HYDIN, IFFO1, IFI35, IFNA2, IFNA21,
IFT57, IGHMBP2, IGSF3, IKZF4, IL12B, IL27RA, IL31RA, ING4, INPP4B, INSC, INSR, INTS4, IPCEF1, IPO8, IQCB1, IQSEC3, ITGA8, ITGAD, ITGAX, ITGB2, ITGB3BP, ITGB4, ITGB7, ITIH6, ITSN2,
JARID2, JPH4, KALRN, KANK4, KBTBD12, KCNA5, KCNB2, KCNE5, KCNH2, KCNH6, KCNK2, KCNQ3, KDM4B, KDM6A, KDM7A, KIAA0408, KIAA1755, KIF17, KIF1B, KIF21B, KIF26A, KIF2A, KIF3B, KIFAP3, KIT,
KLC3, KLHL3, KLHL4, KLK7, KLRF1, KMO, KMT2D, KRT17, KRT37, KRT83, KRTAP4-6, KRTAP9-8, KYNU, LAMA3, LAMA5, LARP1, LCA5L, LCORL, LDAF1, LEMD1, LEMD3, LEPROT, LGR6, LILRA5, LILRB2,
LIN54, LIN7B, LINGO4, LIPJ, LIPK, LIX1, LNPEP, LPA, LPIN2, LRP12, LRP1B, LRP5, LRPPRC, LRRC31, LRRFIP1, LRRIQ3, LRRK1, LRRK2, LRWD1, LSM14B, LY75, LYPLAL1, MAD1L1, MAGEA11, MAGEA4,
MAGI1, MAN2A1, MAN2B2, MANBAL, MAOB, MAP3K6, MAP4K2, MAP6, MARCHF1, MARF1, MARK3, MAST1, MBTPS1, MCMBP, MDGA1, MED12L, MEFV, MEOX1, MFRP, MFSD6L, MGAM, MGAT2, MINAR1, MINDY4, MKI67,
MMS22L, MNT, MOAP1, MOCOS, MOCS1, MON1B, MORF4L1, MORN1, MOV10, MPP4, MRC2, MRGPRX1, MROH7, MST1, MTBP, MTCL1, MTFR1, MTMR12, MTX3, MUC16, MUC17, MUC2, MUC20, MUC4, MUC5AC,
MUC5B, MVD, MXRA5, MYBPC1, MYBPC3, MYH11, MYH4, MYH8, MYH9, MYL3, MYLK, MYO15A, MYO18B, MYO1F, MYO5C, MYOM1, MYT1, MYT1L, NAALAD2, NAGLU, NARF, NASP, NBEA, NBN, NCAPD2,
NCKAP5, NCKAP5L, NCKIPSD, NCOA3, NCOR1, NCOR2, NDEL1, NDST3, NECTIN1, NEURL4, NFIA, NHLRC2, NIN, NLGN3, NLGN4Y, NLRP1, NLRP11, NLRP13, NLRP14, NLRP3, NLRP6, NMUR2, NOB1, NOL8, NOTCH1,
NOTUM, NPAT, NPC1L1, NPHP1, NPHP3, NPHP4, NPHS1, NPLOC4, NPRL2, NPY, NR6A1, NRAS, NRG2, NRROS, NSD2, NSMAF, NTRK3, NUP210, NUP88, NXNL2, OLFM3, OLFML3, OLIG3, OPA3, OR10A3,
OR10AD1, OR10H4, OR10K1, OR1G1, OR1K1, OR2AP1, OR2T11, OR2T2, OR4C6, OR4K14, OR52E8, OR5B17, OR5J2, OR5K1, OR6C4, OR6K2, OR6N2, OR8B8, OR8D4, OR9G1, ORC5, ORMDL3, OSBPL1A, OSTM1, OTOA,
OTOF, OTOGL, OTOL1, OTUD4P1, OTULIN, OVCH2, OVOL1, OXGR1, OXSR1, P2RX1, P2RY10, P2RY12, P3H1, PABPC1, PABPC3, PAG1, PAK5, PALB2, PAPPA2, PAPSS1, PAQR7, PARM1, PARP11, PARP12, PARP4,
PAX3, PCCB, PCDH11X, PCDH18, PCDHA11, PCDHA9, PCDHAC2, PCDHB5, PCDHB6, PCDHGA11, PCDHGA7, PCDHGB6, PCGF1, PCGF6, PCNT, PCNX1, PCNX3, PCSK2, PDE4DIP, PDE6C, PDE9A, PDHX, PDZD2, PEBP1, PEG3,
PER2, PFKL, PGAP6, PGK2, PHACTR1, PHACTR2, PHACTR3, PHAX, PHC1, PHF10, PHKA1, PHLPP1, PHLPP2, PIBF1, PIEZO2, PIK3AP1, PIK3CA, PIK3R4, PIKFYVE, PITPNM2, PIWIL4, PKD2L1, PKD2L2, PKHD1L1, PKLR,
PLA2G3, PLCB1, PLCG1, PLCH2, PLD1, PLEKHH1, PLEKHM1, PLOD1, PLXDC2, PLXNB2, PLXNB3, PNMA8A, PNMT, PNPLA2, PNPLA5, POLA2, POLE3, POLN, POLR3C, POMGNT1, POTEC, POTEI, POU3F4, PPAN, PPAN-P2RY11,
PPARG, PPFIA1, PPOX, PPP1R21, PPP1R3C, PPP4R1, PPP4R3B, PPRC1, PRAMEF11, PRAMEF4, PRDM6, PRDM7, PRELP, PRG4, PRKDC, PRKRA, PROS1, PRPF6, PRR3, PRRC2B, PRRC2C, PRSS22, PRSS33, PRX, PSD2,
PSEN1, PSMC5, PSMD2, PSME3IP1, PTH2R, PTP4A3, PTPN1, PTPN13, PTPRF, PTPRN2, PTPRS, PTPRT, PWP2, PXDNL, QRICH1, RAB11FIP1, RAB3B, RAB3C, RAB3GAP1, RABEP2, RABGAP1, RABL6, RACGAP1, RAD21L1, RAD54L,
RAD9B, RAG2, RAI14, RAPGEF3, RARS2, RBBP4, RBBP6, RBM12, RBP3, RBPJL, RCOR2, RDH12, REC8, RECK, RECQL4, RELN, RERG, REV1, RFWD3, RHBDF2, RHCE, RHD, RHOBTB3, RHOV, RIC1,
RNASEH2A, RNASET2, RNF133, RNF144A, RNF148, RNF17, RNF183, RP1, RP1L1, RPL10, RPL29P12, RPP30, RPRD2, RRBP1, RTKN, RTKN2, RUNX1, S100A7, SAMD9L, SARM1, SART1, SASH1, SBF1, SCAF11, SCAF8,
SCEL, SCFD2, SCN11A, SCN2A, SCN8A, SCRN2, SDF4, SEC23IP, SEC62, SELP, SENP7, SERPINA3, SERPINB10, SERPINB5, SERPIND1, SETD1A, SF3A1, SFXN1, SFXN4, SH2D3C, SHC1, SI, SIDT1, SIDT2, SIGLEC1,
SIGLEC5, SIPA1, SIPA1L1, SIT1, SKIL, SLAMF9, SLC12A5, SLC13A5, SLC17A4, SLC22A1, SLC22A15, SLC23A2, SLC24A5, SLC25A31, SLC2A2, SLC2A3, SLC36A2, SLC38A1, SLC39A12, SLC39A14, SLC39A5, SLC39A8, SLC41A3, SLC43A1, SLC46A3,
SLC4A2, SLC5A2, SLC66A1, SLC6A1, SLC6A12, SLC6A3, SLC7A14, SLC7A4, SLC9A4, SLF2, SLIT3, SMARCA4, SMG6, SMG8, SMS, SNAI3, SNAPC3, SNED1, SNTG1, SNX21, SNX8, SNX9, SOX6, SOX8, SPATA31D1,
SPATA31D4, SPATA31F1, SPATA4, SPATA6, SPEN, SPESP1, SPIC, SPMAP2, SPMIP8, SPTA1, SPTBN5, SPZ1, SRBD1, SREK1, SRPRA, SRRM2, SRRT, SSBP4, SSC4D, SSC5D, ST6GALNAC1, STAB1, STAB2, STAG1, STAM,
STIM1, STK31, STON1, STON1-GTF2A1L, STXBP5, SUB1, SUCLA2, SUN1, SVEP1, SVIL, SYNE1, SYNE2, SYNPO, SYT7, SYTL3, SZT2, TACC1, TAF1L, TAF2, TANC2, TANK, TATDN2, TBC1D20, TCF20, TCHH,
TCHHL1, TCP1, TDO2, TEC, TENM1, TEP1, TFPT, THSD4, TIGD3, TIMD4, TJAP1, TLN1, TLR7, TLR8, TMEM107, TMEM174, TMEM175, TMEM181, TMEM184A, TMEM184B, TMEM217, TMEM87B, TMEM8B, TMOD4, TMPPE,
TMUB1, TNC, TNFAIP3, TNFRSF14, TNN, TNPO2, TNR, TNS2, TOE1, TOGARAM1, TOGARAM2, TP53, TP53BP2, TP53INP2, TP63, TPCN1, TPT1, TPTE, TRAPPC10, TRDN, TRIM10, TRIM54, TRIO, TRMU, TRPV6,
TSGA13, TSPOAP1, TSPYL4, TSPYL5, TTC21A, TTC3, TTC5, TTN, TTYH2, TUBB8, TUT4, TUT7, TWF2, TXNDC16, UBAP2L, UBE2Z, UBE4B, UBQLN4, UBXN11, UBXN7, UGT2B4, UGT3A2, UNC13A, UNC93B6, USF3,
USH2A, USP16, USP25, USP29, USP36, USP37, USP5, USP53, USP9Y, VAT1L, VAV2, VCX3A, VNN1, VRTN, VSIG10, VWA5B1, VWDE, VWF, WDFY4, WDR17, WDR33, WDR5, WDR72, WDR87, WDR89,
WDR90, WDR97, WDSUB1, WHR1, WIF1, WNK1, WRN, WWTR1, XKR4, XRCC4, YBEY, YTHDC1, ZBTB21, ZBTB40, ZDHHC11, ZDHHC14, ZFHX2, ZFP36, ZFP64, ZFX, ZIM2, ZNF117, ZNF12, ZNF17, ZNF197,
ZNF214, ZNF225, ZNF230, ZNF257, ZNF273, ZNF274, ZNF283, ZNF362, ZNF394, ZNF410, ZNF419, ZNF433, ZNF462, ZNF484, ZNF544, ZNF594, ZNF600, ZNF607, ZNF630, ZNF644, ZNF646, ZNF653, ZNF66, ZNF665, ZNF668,
ZNF681, ZNF729, ZNF750, ZNF75D, ZNF778, ZNF782, ZNF783, ZNF80, ZNF805, ZNF831, ZNF841, ZNF98, ZPLD1, ZSCAN1, ZSWIM4, ZZEF1, ZZZ3
